# autosomal dominant nonsyndromic deafness 7

Organism: Caenorhabditis elegans
Source: Alliance of Genome Resources disease annotations
Evidence codes: IEA electronic annotation

An autosomal dominant nonsyndromic deafness that is characterized by progressive high-tone hearing loss and has material basis in variation in the chromosome region 1q21-q23.

Associated genes (1):
- lim-6 (LIM/homeobox protein lim-6): implicated via orthology, IEA based on LMX1A (Hsa)

Identifier: DOID:0110591
Synonyms: autosomal dominant deafness 7; AUTOSOMAL DOMINANT NONSYNDROMIC HEARING LOSS 7; DFNA7; LMX1A-RELATED CONDITION; LMX1A-RELATED DISORDERS
Parent terms: is a autosomal dominant nonsyndromic deafness
